CATARACT, COPPOCK-LIKE
Homo sapiens, DisGeNET, curated associations

UMLS: C1852438
Class: Disease or Syndrome

Associated genes (9):
- CRYGC (crystallin gamma C): score 0.82; CTD, ORPHANET; 2 papers
- CRYBB2 (crystallin beta B2): score 0.61; GENOMICS_ENGLAND, ORPHANET; 1 papers
- CRYGD (crystallin gamma D): score 0.50; ORPHANET; 1 papers
- VIM (vimentin): score 0.50; ORPHANET; 1 papers
- GJA3 (gap junction protein alpha 3): score 0.33; ORPHANET; 1 papers
- GJA8 (gap junction protein alpha 8): score 0.33; ORPHANET; 1 papers
- CRYBB1 (crystallin beta B1): score 0.32; ORPHANET; 3 papers
- MAF (MAF bZIP transcription factor): score 0.30; ORPHANET; 2 papers
- BFSP2 (beaded filament structural protein 2): score 0.30; ORPHANET; 1 papers
